Organism: Rattus norvegicus
Source: Alliance of Genome Resources disease annotations
Evidence codes: IEA electronic annotation

Associated genes (1):
- Mme (membrane metallo-endopeptidase): implicated via orthology, IEA based on MME (Hsa)

Disease: cerebellar ataxia type 43
An autosomal dominant cerebellar ataxia characterized by adult-onset, slowly progressive, gait and limb ataxia, often associated with peripheral neuropathy typically affecting the motor system that has material basis in heterozygous mutation in MME on chromosome 3q25.2.
Identifier: DOID:0111745
Synonyms: SCA43; spinocerebellar ataxia 43
Parent terms: is a autosomal dominant cerebellar ataxia
